Organism: Homo sapiens
Source: DisGeNET, all sources
Class: Pathologic Function

Score 0.1 to 0.3 (22):
- ABCA3 (ATP binding cassette subfamily A member 3)
- ADA (adenosine deaminase)
- COL1A1 (collagen type I alpha 1 chain)
- COL1A2 (collagen type I alpha 2 chain)
- DSP (desmoplakin)
- FOXF1 (forkhead box F1)
- PARN (poly(A)-specific ribonuclease)
- PMS2 (PMS1 homolog 2, mismatch repair system component)
- SFTPC (surfactant protein C)
- TERC (telomerase RNA component)
- TERT (telomerase reverse transcriptase)
- FAM13A (family with sequence similarity 13 member A)
- ATP11A (ATPase phospholipid transporting 11A)
- INVS (inversin)
- EFEMP2 (EGF-like fibulin extracellular matrix protein 2)
- RTEL1 (regulator of telomere elongation helicase 1)
- STN1 (STN1 subunit of CST complex)
- DNAL1 (dynein axonemal light chain 1)
- DPP9 (dipeptidyl peptidase 9)
- SFTPA1 (surfactant protein A1)
- MUC5B (mucin 5B, oligomeric mucus/gel-forming)
- SFTPA2 (surfactant protein A2)

Disease: Pulmonary Valve Insufficiency
UMLS: C0034088
